Relations of Homo sapiens KMT5C in curated interaction databases, through Pathway Commons

KMT5C interacts with ATXN2L (IntAct/BioGRID) [PMID 24981860]; CBX1 (IntAct/BioGRID) [PMID 15145825, 19486527]; CBX3 (IntAct/BioGRID) [PMID 15145825, 19486527, 24981860]; CBX4 (IntAct/BioGRID) [PMID 24981860]; CBX5 (IntAct/BioGRID) [PMID 15145825, 19486527]; CCNL1 (IntAct/BioGRID) [PMID 24981860]; CHD2 (IntAct/BioGRID) [PMID 24981860]; EEF1A1 (BioGRID) [PMID 19486527]; FAM76A (IntAct/BioGRID) [PMID 24981860]; FAM76B (IntAct/BioGRID) [PMID 24981860]; FTL (BioGRID) [PMID 33961781]; GTF2I (BioGRID) [PMID 19486527]; H4C1 (BioGRID) [PMID 15145825]; H4C11 (BioGRID) [PMID 15145825]; H4C12 (BioGRID) [PMID 15145825]; H4C13 (BioGRID) [PMID 15145825]; H4C14 (BioGRID) [PMID 15145825]; H4C15 (BioGRID) [PMID 15145825]; H4C16 (BioGRID) [PMID 15145825]; H4C2 (BioGRID) [PMID 15145825]; H4C3 (BioGRID) [PMID 15145825]; H4C4 (BioGRID) [PMID 15145825]; H4C5 (BioGRID) [PMID 15145825]; H4C6 (BioGRID) [PMID 15145825]; H4C8 (BioGRID) [PMID 15145825].
KMT5C interacts with H4C9 (BioGRID) [PMID 15145825]; HSPA4 (BioGRID) [PMID 19486527]; JUN (IntAct/BioGRID) [PMID 24981860]; MCM7 (BioGRID) [PMID 19486527]; MEPCE (IntAct/BioGRID) [PMID 24981860]; METTL17 (IntAct/BioGRID) [PMID 24981860]; NEDD4 (BioGRID) [PMID 26904956]; NONO (IntAct/BioGRID) [PMID 24981860]; NR2C2 (BioGRID) [PMID 30463901]; NUFIP2 (IntAct/BioGRID) [PMID 24981860]; PIPSL (BioGRID) [PMID 33961781]; POC1B (IntAct/BioGRID) [PMID 24981860]; PPP1R10 (IntAct/BioGRID) [PMID 24981860]; PRP4K (IntAct/BioGRID) [PMID 24981860]; PSTPIP1 (BioGRID) [PMID 26904956]; QPCT (IntAct/BioGRID) [PMID 24981860]; RB1 (BIND/HPRD) [PMID 15750587]; RBL1 (BIND/HPRD) [PMID 15750587]; RBL2 (BIND/HPRD) [PMID 15750587]; RPL23A (IntAct/BioGRID) [PMID 24981860]; RPL29 (IntAct/BioGRID) [PMID 24981860]; RPL36AL (IntAct/BioGRID) [PMID 24981860]; SAP30BP (IntAct/BioGRID) [PMID 24981860]; SART1 (IntAct/BioGRID) [PMID 24981860]; SPRR1B (IntAct/BioGRID) [PMID 24981860].
KMT5C interacts with TOP1 (IntAct/BioGRID) [PMID 24981860]; TOP3B (BioGRID) [PMID 35748872]; TOX4 (IntAct/BioGRID) [PMID 24981860]; TUB (BioGRID) [PMID 19486527]; WDR82 (IntAct/BioGRID) [PMID 24981860].